microRNA set: positive regulation of glucose import (GO:0046326)
Species: Homo sapiens
Database: miEAA, GO Annotations mature

microRNAs (1):
hsa-miR-223-3p
